Gene set: Acrogeria Gottron type
Species: Homo sapiens
Database: Enrichr library Rare Diseases AutoRIF ARCHS4 Predictions
Set type: genes associated with a disease
Resource: https://amp.pharm.mssm.edu/geneshot/

Genes (200):
ABL1, ACLY, ACO1, ACTN1, ACTN4, ADAM15, ADAM9, ADAMTS2, ADGRA2, AKT1, ANKRD52, ANXA5, APP, ARCN1, ARHGAP23, ARHGEF17, ASPH, ATP2B4, BCAR1, BCL9L, BLTP2, BMP1, BOK, BPNT2, CALR,
CALU, CANX, CAPN2, CAPNS1, CAV1, CAVIN1, CCDC80, CCND1, CD151, CD248, CDC42BPB, CDC42EP1, CDC50A, CENPB, CHPF, CHPF2, CKAP4, CLIC4, CLMP, CLPTM1, CLTC, CNOT12, COL12A1, COL14A1, COL16A1,
COL1A1, COL1A2, COL4A2, COL5A1, COL5A2, COL6A1, COL6A2, COL6A3, COPG1, CRIM1, CRTAP, CTNNA1, CYB5R3, CYTH3, DAG1, DDR2, ECM1, EFEMP2, EHD2, EIF4G1, EMILIN1, EMP1, EVC, EXT1, EXT2,
FAM120A, FAM168B, FBLN2, FBN1, FGFRL1, FKBP10, FKBP9, FLII, FLNA, FN1, FRMD6, FSTL1, GALNT2, GANAB, GAS6, GIPC1, GNG12, GPC1, GPR107, HDLBP, HEG1, HTRA1, IGFBP4, IGFBP6, INF2,
IRS1, ITGA3, ITGB1, ITGB5, KANK2, KDELR2, KIF1C, KIRREL1, LAMB1, LAMB2, LAMC1, LAMP1, LASP1, LGALS1, LGALS3BP, LOXL1, LOXL2, LRP1, LRRC59, LTBP2, MAN1B1, MAP4, MARVELD1, MBTPS1, ME1,
MGAT4B, MMP14, MMP2, MPRIP, MRC2, MXRA8, MYH9, MYO1C, MYOF, NDST1, NFE2L1, NIBAN2, NID1, NOMO1, NT5E, NUCB1, OSMR, P4HB, PARVA, PC, PCOLCE, PDGFRB, PIEZO1, PKM, PLOD1,
PLOD3, PLXNA1, PLXNB2, POFUT1, PPL, PRRX1, PTK7, PTPN11, PTTG1IP, PXDN, RAB11FIP5, RAB1B, RAD23B, RARG, RHBDF1, RHOC, RPN1, RRAS, RRBP1, SASH1, SDF4, SEC61A1, SERPINH1, SH3PXD2A, SHC1,
SLC12A4, SLC39A7, SLC4A2, SNX33, SPARC, SREBF1, SRPX, SURF4, SYDE1, SZRD1, TEAD1, TIMP2, TM9SF3, TMEM184B, TNFRSF12A, TNS3, TPD52L2, TPM4, TRAM2, TUBB6, VASN, VCP, WDR1, ZCCHC24, ZDHHC5
